# ZOTIRACICLIB

Organism: Homo sapiens
Source: DGIdb

Targets (12):
- CDK1 (cyclin dependent kinase 1): inhibitor; ChEMBL, GuideToPharmacology
- CDK2 (cyclin dependent kinase 2): inhibitor; ChEMBL, DTC, GuideToPharmacology, TTD
- CDK3 (cyclin dependent kinase 3): inhibitor; GuideToPharmacology
- CDK5 (cyclin dependent kinase 5): inhibitor; GuideToPharmacology
- CDK7 (cyclin dependent kinase 7): inhibitor; ChEMBL
- CDK9 (cyclin dependent kinase 9): inhibitor; ChEMBL, GuideToPharmacology
- CSF1R (colony stimulating factor 1 receptor): inhibitor; GuideToPharmacology
- FLT3 (fms related receptor tyrosine kinase 3): inhibitor; ChEMBL, GuideToPharmacology, JAX-CKB
- JAK1 (Janus kinase 1): inhibitor; GuideToPharmacology
- JAK2 (Janus kinase 2): inhibitor; ChEMBL, GuideToPharmacology
- MAP3K20 (mitogen-activated protein kinase kinase kinase 20): TTD
- TYK2 (tyrosine kinase 2): inhibitor; GuideToPharmacology
